Paget disease of bone 3
Xenopus tropicalis, Alliance of Genome Resources disease annotations

A Paget's disease of bone that has material basis in heterozygous mutation in the SQSTM1 gene on chromosome 5q35.

Identifier: DOID:0081366
Synonyms: Paget's disease of bone 3; PDB3
Parent terms: is a autosomal dominant disease; is a Paget disease of bone
Evidence codes: IEA electronic annotation

Associated genes (1):
- sqstm1 (sequestosome 1): implicated via orthology, IEA based on SQSTM1 (Hsa)
